# Epilepsy, Atonic

Organism: Homo sapiens
Source: DisGeNET, curated associations
Class: Disease or Syndrome

Associated genes (4):
- CACNB4 (calcium voltage-gated channel auxiliary subunit beta 4): score 0.30; CTD; 1 papers
- CHRNA7 (cholinergic receptor nicotinic alpha 7 subunit): score 0.30; CTD; 1 papers
- SCN1A (sodium voltage-gated channel alpha subunit 1): score 0.30; CTD; 1 papers
- JRK (Jrk helix-turn-helix protein): score 0.30; CTD; 1 papers

UMLS: C0086236
